Gene set: TCEAL8
Species: Homo sapiens
Database: Enrichr library Enrichr Submissions TF-Gene Coocurrence
Set type: genes that most often occur with a transcription factor in gene lists submitted by users
Resource: http://amp.pharm.mssm.edu/Enrichr

Genes (299):
ABRACL, ACTB, ACTG1, AKAP12, ALDOA, ANXA1, ANXA2, ANXA3, ANXA5, APOE, APP, ARF4, ARL6IP5, ARMCX2, ARMCX3, ASNS, ATF4, ATP1B1, ATP5IF1, ATP6AP2, ATP6V0E1, ATP6V1G1, B2M, BASP1, BEX1,
BEX2, BEX3, BEX4, BHLHE40, BNIP3, BTG1, BTG2, CA2, CALD1, CALR, CALU, CAV1, CCN1, CCN2, CCND1, CCND2, CCNG1, CD36, CD44, CD63, CD74, CD9, CDKN1A, CFL1, CITED2,
CLU, CNN3, COL1A1, COL3A1, COL4A1, COL5A2, COLEC11, COTL1, COX7A2, COX7B, COXFA4, CSRP2, CST3, CSTB, CTDSP2, CTSB, CTSC, CTSH, CYB5A, CYCS, DBI, DDIT4, DDOST, DDR2, DLC1,
DNPEP, DPYSL2, DSTN, DUSP1, DUSP6, DYNLL1, EEF1A1, EEF1B2, EGR1, EID1, EIF1, EIF4A2, EMP1, ENO1, EPRS1, ERH, ERRFI1, F2R, FABP5, FADS1, FHL1, FN1, FOS, FSTL1, FTH1,
GAPDH, GJA1, GLRX, GNG11, GPX1, GPX4, GPX8, GSTO1, GSTP1, H1-0, H1-2, H2AZ1, HINT1, HMGCS1, HMGN1, HNRNPA2B1, HOOK1, HOOK2, HSP90AA1, HSP90AB1, HSP90B1, HSPA5, HSPA8, HSPB1, HSPD1,
HSPE1, HTRA1, ID1, ID2, ID3, IDH1, IER3, IFIT3, IFITM2, IFITM3, IGFBP4, IGFBP5, IGFBP7, INSIG1, ITM2A, ITM2B, ITM2C, JUN, KLF6, LAMP2, LAPTM4A, LAPTM4B, LDHA, LDHB, LGALS1,
LGALS3, LGALS3BP, LGMN, LPL, LRIG1, LY6E, MAGED1, MAGED2, MARCKS, MEST, MGST1, MGST3, MIF, MLF2, MORF4L2, MRPL41, MRPS12, MRPS7, MSMO1, MSN, MT2A, MYADM, MYL12A, NAP1L1, NCOA3,
NDUFA1, NME1, NPC2, NPM1, NREP, NUPR1, OAT, OSTC, PCDHB16, PCNA, PDLIM1, PDPK1, PEBP1, PFN1, PGK1, PGRMC1, PHLDA1, PKM, PLK2, PLS3, PMP22, PPA1, PPIA, PPIB, PPIC,
PRDX1, PRDX4, PRNP, PRSS23, PSAP, PSAT1, PSMA7, PXDN, RAB34, RAN, RBM3, REEP5, RGS2, RHOB, RHOC, RPL10A, RPL12, RPL13A, RPL14, RPL22, RPL23, RPL26, RPL27, RPL3, RPL31,
RPL35, RPL4, RPL5, RPL6, RPL9, RPLP0, RPS13, RPS14, RPS15A, RPS21, RPS23, RPS24, RPS25, RPS26, RPS27A, RPS27L, RPS3, RTN4, S100A10, S100A4, S100A6, SAT1, SDCBP, SEC61G, SELENOP,
SELENOW, SERINC1, SERPINE2, SERPINF1, SERPINH1, SGK1, SH3BGRL, SH3BGRL3, SKP1, SLC25A5, SLC38A2, SLC40A1, SMIM29, SNRPD1, SOAT2, SOCS2, SOX4, SPARC, SPP1, STMN1, SUB1, TAGLN2, TCEAL1, TCEAL9, TFRC,
TGFBI, THBS1, TIMP1, TIMP2, TIMP3, TINAGL1, TMSB10, TMSB4X, TPI1, TPM1, TPT1, TRAF3, TSC22D1, TSC22D3, TSPAN6, TUBA1A, TUBA1B, TUBB, TUBB2A, TXNIP, UQCRB, VIM, XBP1, ZFP36L1
